Organism: Saccharomyces cerevisiae S288C
Source: Saccharomyces Genome Database phenotype annotations

Genes whose perturbation gives this phenotype (2):
- FET3 (ferroxidase FET3): reduction of function, classical genetics, iron-deficient medium, high-affinity iron uptake is absent and cannot by corrected by copper addition PMID:8599111
- FTR1 (high-affinity iron permease FTR1): reduction of function, classical genetics, iron-deficient medium, high-affinity iron uptake is absent and cannot by corrected by copper addition PMID:8599111

Phenotype: chemical compound accumulation: absent (iron atom)
Parent terms: is a chemical compound accumulation: absent
